Leprosy, Multibacillary
Homo sapiens, DisGeNET, all sources

UMLS: C1562585
Class: Disease or Syndrome

Score 0.1 to 0.3 (1):
MRC1

Score below 0.1, mostly text-mined (33):
- APOE (apolipoprotein E)
- APOH (apolipoprotein H)
- GATA3 (GATA binding protein 3)
- GEM (GTP binding protein overexpressed in skeletal muscle)
- CXCR3 (C-X-C motif chemokine receptor 3)
- HLA-A (major histocompatibility complex, class I, A)
- HLA-DQA1 (major histocompatibility complex, class II, DQ alpha 1)
- HLA-DRB1 (major histocompatibility complex, class II, DR beta 1)
- ICAM1 (intercellular adhesion molecule 1)
- IFNG (interferon gamma)
- CXCL8 (C-X-C motif chemokine ligand 8)
- IL10 (interleukin 10)
- IL17A (interleukin 17A)
- CXCL10 (C-X-C motif chemokine ligand 10)
- KIR3DL1 (killer cell immunoglobulin like receptor, three Ig domains and long cytoplasmic tail 1)
- LTA4H (leukotriene A4 hydrolase)
- LTB (lymphotoxin beta)
- NOS1 (nitric oxide synthase 1)
- NOS2 (nitric oxide synthase 2)
- POLG (DNA polymerase gamma, catalytic subunit)
- SELE (selectin E)
- TFAM (transcription factor A, mitochondrial)
- VCAM1 (vascular cell adhesion molecule 1)
- VDR (vitamin D receptor)
- CUBN (cubilin)
- RIPK2 (receptor interacting serine/threonine kinase 2)
- NEBL (nebulette)
- SLC35D1 (solute carrier family 35 member D1)
- TBX21 (T-box transcription factor 21)
- FOXP3 (forkhead box P3)
- PARL (presenilin associated rhomboid like)
- AKR1B10 (aldo-keto reductase family 1 member B10)
- MICA (MHC class I polypeptide-related sequence A)
